Protein-tyrosine phosphatase SHP-1 (PTPN6)
Therapeutic Target Database, patented-recorded target

Gene: PTPN6
Synonyms: Tyrosine-protein phosphatase non-receptor type 6; SH-PTP1; Protein-tyrosine phosphatase 1C; PTP1C; PTP-1C; Hematopoietic cell protein-tyrosine phosphatase; HCP
Class: Phosphoric monoester hydrolase
EC number: EC 3.1.3.48
Function: The SH2 regions may interact with other cellular components to modulate its own phosphatase activity against interacting substrates. Together with MTUS1, induces UBE2V2 expression upon angiotensin II stimulation. Plays a key role in hematopoiesis. Modulates signaling by tyrosine phosphorylated cell surface receptors such as KIT and the EGF receptor/EGFR.

Drugs by highest clinical status
Patented: BDBM50054344 (inhibitor); NSC-87877 (inhibitor)
